eye photoreceptor cell differentiation
Mus musculus, miEAA, miRPathDB GO Biological process mature

microRNAs (2):
mmu-miR-291a-5p, mmu-miR-291b-5p
